# gga-miR-12231-3p

Organism: Gallus gallus
Source: miRDB v6.0
Method: targets predicted by MirTarget, scored from 50 to 100; a score above 80 is most likely real

Predicted targets, score 80 to 90 (71):
ACTR1A AGAP1 BCAS3 C1orf198 C2orf49 CALCR CNGA2 CNIH3 CRLF2 DAGLA DCLRE1B EGFR FAM114A1 FBXL14 FREM2 GYG2 HMGN1 HNRNPU KCTD20 LEMD3 MAIP1 MANEA MLST8 MMS19 MRPL33
MTMR2 MTMR6 MYO5A MYO7B NIPAL2 NOTCH1 NPR2 NUP50 ONECUT2 PAG1 PARP11 PAX5 PBX4 PCMT1 PDE3A PRKD3 PRR16 PRTG PTPN21 RAB26 RABGAP1 RAD51B RBM24 RFTN2 RGS7BP
RNF169 SELENOO SLC2A11L5 SOX30 SYT14 TATDN3 TLR16 TMPRSS15 TMPRSS9 TRMT61B TSPAN2 TTC33 TTI2 UBN2 UPF1 USP15 VGLL2 XKR6 ZBTB20 ZC3H12B ZNF367

Predicted targets, score 90 to 100 (22):
BAIAP2, CDH11, DHRS3, EHMT1, GPC5, IGFBP5, KCNA6, KCNJ1, MCAT, MCF2L2, MCM6, MPND, NAV2, NEMP2, NXPH3, PCASP1, PDE3B, PIK3CG, PLEKHD1, SLC6A6, TBX18, ZIC2

Transcript models since retired from RefSeq, score 80 or more (38):
XM_015299726, XM_004943442, XM_004941321, XM_015283854, XM_015279501, XM_015279699, XM_003642212, XM_421181, XM_015296595, XM_015297558, XM_015291850, XM_004939934, XM_015275714, XM_015283859, XM_015296594, XM_425704, XM_015285153, NM_001031236, XM_004935338, XM_015289408, XM_004935297, XM_015274645, XM_015289409, XM_015279499, XM_015285653,
XM_004947184, XM_015287588, XM_015285154, XM_015283860, XM_015285654, XM_004938794, XM_015282854, XM_015279508, XM_015283857, XM_015279848, XM_015285152, XM_015295053, XM_004939933
